# Influenza, Human

Organism: Homo sapiens
Source: Harmonizome dataset HuGE Navigator Gene-Phenotype Associations
Set type: phenotype
Association: gene-phenotype associations by automated GWAS curation
Measurement: genetic association by text-mining

Genes (38):
- IFNAR1 (interferon alpha and beta receptor subunit 1)
- IL6 (interleukin 6)
- ABCB1 (ATP binding cassette subfamily B member 1)
- CCL1 (C-C motif chemokine ligand 1)
- LEPR (leptin receptor)
- PTPN1 (protein tyrosine phosphatase non-receptor type 1)
- MBL2 (mannose binding lectin 2)
- FCGR2A (Fc gamma receptor IIa)
- IFITM3 (interferon induced transmembrane protein 3)
- GHRL (ghrelin and obestatin prepropeptide)
- TLR2 (toll like receptor 2)
- PPARG (peroxisome proliferator activated receptor gamma)
- IL1B (interleukin 1 beta)
- LEP (leptin)
- RPAIN (RPA interacting protein)
- CES1 (carboxylesterase 1)
- CRP (C-reactive protein)
- SFTPB (surfactant protein B)
- HLA-DPB1 (major histocompatibility complex, class II, DP beta 1)
- STAT3 (signal transducer and activator of transcription 3)
- IL10RB (interleukin 10 receptor subunit beta)
- TLR3 (toll like receptor 3)
- TRB (T cell receptor beta locus)
- KLRC2 (killer cell lectin like receptor C2)
- DNMT1 (DNA methyltransferase 1)
- ZNF365 (zinc finger protein 365)
- CXCL8 (C-X-C motif chemokine ligand 8)
- C1QBP (complement C1q binding protein)
- HLA-DQB1 (major histocompatibility complex, class II, DQ beta 1)
- TLR4 (toll like receptor 4)
- LTA (lymphotoxin alpha)
- P2RY11 (purinergic receptor P2Y11)
- NOS3 (nitric oxide synthase 3)
- HLA-DRB1 (major histocompatibility complex, class II, DR beta 1)
- TRA (T cell receptor alpha locus)
- IL10 (interleukin 10)
- TNF (tumor necrosis factor)
- IL1A (interleukin 1 alpha)
